Transcription factor: ZNF595 (zinc finger protein 595)
Species: Homo sapiens
Database: ChEA3 tissue library, prostate
Content: genes co-expressed with the factor in samples of this tissue

Co-expressed genes (300):
ZNF107, OR8A1, TSNAX, CCSAP, BRI3BP, ZNF138, ZNF682, PACSIN1, KLHL8, HOOK1, CSAG1, GTPBP10, ALDH6A1, MLLT10P1, DHX36, ZNF678, THAP5, ZNF92, SEPTIN3, DNAJC22, AHCTF1, DTWD2, THNSL1, DBT, POGK,
FRG1GP, FANCF, MAGEA6, ATPAF1, MAGEA3, PPP3CA, NUDT16, RPGRIP1L, SP4, EDA, FRG1JP, EIF4B, RTN4RL1, XAGE1B, PDHX, TRIM24, PARP1, ZDHHC23, CSPG5, CDK14, CTAG2, HLTF, GGPS1, EPM2AIP1, RSRC1,
FAM111B, NUP133, USP13, DCP2, DHFR, CBX5, LRRC37A9P, CS, AGGF1, HSPD1, PFKM, VASH2, TRAM1L1, VHL, PHTF2, RP11-1217F2.22, GTF2A1, SOCS7, MAGEA2, IPO8, TDG, ZBTB41, MCCC1, CSAG3, SHISA8,
CERS1, NUCKS1, CASKIN1, UBE3A, ZNF100, LMLN, ETFDH, PANX3, ZNF714, PBRM1, RCN2, LGI2, DUX4L35, ZNF492, HNRNPA1P16, MIER3, IFT56, AF277315.13, SLC30A9, RMND5A, PODXL2, LARP4, SAGE1, GABRB3, XAGE1A,
H3-3A, FRG1DP, PANK1, EPHA3, FAM218A, SOHLH2, ATP6V1A, HTR2C, FRG1BP, TMEM97, LYRM7, CEP97, PPAT, LRRC58, NVL, SEC23IP, OR8Q1P, CNOT7, C6orf120, CCDC117, ZNF736, DARS2, CHPT1, LYPD8, BLTP3B,
MAGEA12, CAPRIN1, PIGX, C5orf24, FOXRED2, SNX4, CFAP97, GTF2H2C, NLGN1, MAGEA2B, RP11-313J2.1, KBTBD6, PMS2, THUMPD3, SSX2B, TPTE, SLAIN1, SSX6P, KRAS, SMKR1, AIF1L, TSPYL1, FOXA1, CSAG4, FOXD4,
ACAT1, FIGNL1, SVIP, NSUN3, PCCB, MKRN3, NEK2, CENPU, KIF3B, KBTBD7, FYTTD1, UBE3C, INSIG1, TOMM20, MBLAC2, BEX5, AC004381.6, PURB, PTCD2, APPL1, LARS2, MTX3, CTAGE15, TMT1A, NEK4,
ACTR3B, PCDHB8, ZNF729, USP46, ANKRD18EP, CAMK2N2, CREBL2, GATA2, MTFR1, GTF2H2, MAGEA1, CYP51A1, RP11-1E11.1, XPO7, SMC1A, CTXN1, MRPS14, IGHV1OR15-6, MORC2, ZNF420, TOX3, SCML2, ZNF287, IRX5, AMHR2,
HNRNPA1, NXF2, BP-2171C21.6, RP11-496I2.5, RAB3A, ABHD10, TERF2IP, GSR, ELMOD2, EPHA6, TRMT10A, BCOR, RABL3, ZNF260, ABCA3, SSX9P, ZNF730, NUP210, CBX2, SMU1, KIF3A, KIF5B, STXBP5L, KDM6A, ESCO2,
CDKN1B, YWHAE, NDUFA5, DUX4L37, TSPYL4, MRPS35, GMPS, FAM20B, PTMAP5, CTAG1B, RUVBL1, LMNB1, TIMELESS, RP11-71B7.1, DLD, NUP43, CBX3, AIFM1, DDX6, FECH, CLGN, PTGR2, RPL22L1, UBE2K, ONECUT2,
KLHL12, CPT1A, ST3GAL1, ZNF778, CCDC112, PRAME, BX255923.2, CACYBP, NAP1L1, IQSEC2, PANK3, NALF2, SMIM10L1, ARB2A, SLC25A15P4, CILK1, ZIC2, FH, IFT88, OR8G3, HOXC12, ALDH3A2, ZNF664, FKBP4, PDHB,
ZFP37, PMPCB, PBK, UHMK1, GTF2E1, ZNF148, HPR, SOX12, MTARC1, GSC, FARP2, SELENOI, CYP2C19, ATXN7L3B, EPRS1, OR8G5, IPO9, KRABD2, XYLB, ZBTB11, ZNF726, NECAP1, IREB2, TRMT10C, KIAA1586
